Anemia, Neonatal
Homo sapiens, DisGeNET, all sources

UMLS: C0002891
Class: Disease or Syndrome

Score 0.3 or more (1):
- SPTB (spectrin beta, erythrocytic)

Score below 0.1, mostly text-mined (5):
EPO GPI KLF1 TRNT1 CDAN1
